Structure: trachea cartilaginous ring
Species: Mus musculus
Database: Alliance of Genome Resources curated wild-type expression
Identifier: EMAPA:18699
Parent terms: part of trachea
Aspect: anatomical structure

Genes expressed here (51):
- Abtb2 (ankyrin repeat and BTB domain containing 2): (TS23, RNA in situ) PMID:21267068
- Adgrg1 (adhesion G protein-coupled receptor G1): (TS23, RNA in situ) PMID:21267068
- Angptl1 (angiopoietin-like 1): (TS23, RNA in situ) PMID:21267068
- Avpi1 (arginine vasopressin-induced 1): (TS23, RNA in situ) PMID:21267068
- Bmi1 (Bmi1 proto-oncogene, polycomb ring finger): (TS23, RNA in situ) PMID:21267068
- Btbd3 (BTB domain containing 3): (TS23, RNA in situ) PMID:21267068
- Chad (chondroadherin): (TS23, RNA in situ) PMID:21267068
- Col11a1 (collagen, type XI, alpha 1): (TS23, RNA in situ) PMID:9560475
- Col11a2 (collagen, type XI, alpha 2): (TS23, RNA in situ) PMID:9560475
- Col2a1 (collagen, type II, alpha 1): (TS23, RNA in situ) PMID:21267068; (TS23, RNA in situ) PMID:8405667
- Col8a1 (collagen, type VIII, alpha 1): (TS23, RNA in situ) PMID:21267068
- Crispld1 (cysteine-rich secretory protein LCCL domain containing 1): (TS23, RNA in situ) PMID:21267068
- Cspg4 (chondroitin sulfate proteoglycan 4): (TS23, RNA in situ) PMID:21267068
- Cytl1 (cytokine-like 1): (TS23, RNA in situ) PMID:21267068
- D630045J12Rik (RIKEN cDNA D630045J12 gene): (TS23, RNA in situ) PMID:21267068
- Dact1 (dishevelled-binding antagonist of beta-catenin 1): (TS23, RNA in situ) PMID:21267068
- Dnm3os (dynamin 3, opposite strand): (TS23, knock-in reporter) PMID:18985749
- Edar (ectodysplasin-A receptor): (TS23, RNA in situ) PMID:21267068
- Edil3 (EGF-like repeats and discoidin I-like domains 3): (TS25, knock-in reporter) PMID:27505251
- Enpp2 (ectonucleotide pyrophosphatase/phosphodiesterase 2): (TS23, RNA in situ) PMID:21267068
- Entpd3 (ectonucleoside triphosphate diphosphohydrolase 3): (TS23, RNA in situ) PMID:21267068
- Etv1 (ets variant 1): (TS23, RNA in situ) PMID:9285689
- Etv4 (ets variant 4): (TS23, RNA in situ) PMID:9285689
- Etv5 (ets variant 5): (TS23, RNA in situ) PMID:9285689
- Fam167a (family with sequence similarity 167, member A): (TS23, RNA in situ) PMID:21267068
- Fgf7 (fibroblast growth factor 7): (TS24, RNA in situ) PMID:7655084
- Fgfr2 (fibroblast growth factor receptor 2): (TS24, RNA in situ) PMID:7655084
- Fgfr3 (fibroblast growth factor receptor 3): (TS26, RNA in situ) PMID:9032024
- Fgfrl1 (fibroblast growth factor receptor-like 1): (TS23, RNA in situ) PMID:21267068
- Foxf1 (forkhead box F1): (TS26, knock-in reporter) PMID:12711542
- Gprc5a (G protein-coupled receptor, family C, group 5, member A): (TS23, RNA in situ) PMID:21267068
- Hoxa5 (homeobox A5): (TS26, immunohistochemistry) PMID:28827394
- Il16 (interleukin 16): (TS23, RNA in situ) PMID:21267068
- Itgb5 (integrin beta 5): (TS24, RNA in situ) PMID:11936189
- Kank1 (KN motif and ankyrin repeat domains 1): (TS23, RNA in situ) PMID:21267068
- Ltbp3 (latent transforming growth factor beta binding protein 3): (TS23, RNA in situ) PMID:21267068
- Myc (Myc proto-oncogene, bHLH transcription factor): (TS24, RNA in situ) PMID:2911736
- Phlda1 (pleckstrin homology like domain, family A, member 1): (TS23, RNA in situ) PMID:21267068
- Pkd1 (polycystin 1, transient receptor potential channel interacting): (TS24, RNA in situ) PMID:10213389; (TS25, RNA in situ) PMID:10213389
- Ppp1ca (protein phosphatase 1 catalytic subunit alpha): (TS24, immunohistochemistry) PMID:15042703
- Rflna (refilin A): (TS23, RNA in situ) PMID:21267068
- Sfi1 (Sfi1 homolog, spindle assembly associated (yeast)): (TS23, RNA in situ) PMID:21267068
- Snorc (secondary ossification center associated regulator of chondrocyte maturation): (TS26, RNA in situ) PMID:21624478
- Sox9 (SRY (sex determining region Y)-box 9): (TS25, immunohistochemistry) PMID:20034104
- Ssr1 (signal sequence receptor, alpha): (TS23, RNA in situ) PMID:21267068
- Synpo (synaptopodin): (TS23, RNA in situ) PMID:21267068
- Tgfa (transforming growth factor alpha): (TS23, RNA in situ) PMID:21267068
- Tgfb3 (transforming growth factor, beta 3): (TS23, RNA in situ) PMID:1723948
- Tgfbi (transforming growth factor, beta induced): (TS23, RNA in situ) PMID:21267068; (TS23, RNA in situ) PMID:12963107
- Thbd (thrombomodulin): (TS24, immunohistochemistry) PMID:28306049
- Wwp2 (WW domain containing E3 ubiquitin protein ligase 2): (TS23, RNA in situ) PMID:21267068
